Transcription factor: POU3F3 (POU class 3 homeobox 3)
Species: Homo sapiens
Database: ChEA3 tissue library, hematopoietic
Content: genes co-expressed with the factor in samples of this tissue

Co-expressed genes (300):
ACTL8, ADGRB1, DLL3, NALF2, NPW, RP11-748L13.2, PRDM13, DASS-23B5.2, DLGAP3, RPTOR, CD207, PODXL2, SERPINA9, RP11-159J3.1, HOXD13, TMIE, ZSWIM5P3, CBX8, FOXL1, FCGBP, EPOP, UNCX, CXCL9, AD000091.3, CDX1,
AC005077.14, IL22RA2, CD1A, CERS1, DUSP9, AMH, JPT1, KLRG2, ASPNAT, ATOH1, GDF1, RUNX1T1, RPL38, RPP25, RP1-47A17.1, RPL36A-HNRNPH2, CTD-2192J16.22, CCL17, SHISA3, SBK2, KCNJ4, PPP6R2P1, CCNO, SLC4A11, COCH,
NETO2, KCTD8, HLA-DQB2, CTB-63M22.1, CKB, CH25H, CD81, RP11-1029F8.1, RS1, MDFI, TBX1, NKX6-1, TMEM160, NICOL1, FAM171A1, IGFBP2, ANKRD22, AC021021.1, MRPL12, CELSR3, MARCKSL1, SINHCAFP3, RPL13P, NACC1, CHCHD10,
HOXD12, LCMT2, RP11-1099M24.7, AC016739.2, ZPR1, FSCN1, TOMM40, ERAS, RP11-479G22.7, PRRG3, SLAMF8, AC090498.1, CCL13, PSAT1, LINC00265-3P, ASIC1, RP5-884C9.3, KRTAP4-12, OR6C66P, OTX2, RP11-134F2.7, SOX2, CD1B, OR2N1P, RP11-421B23.2,
FOXD4L3, PPP1R14B, CDO1, KRT18P50, C2CD4C, AC015818.6, MRPL23, NUDT8, GJD2, RPL37, GAA, OR8C1P, NRARP, PRR22, AL928654.7, OR11K1P, ALYREF, RP11-348H3.5, ENTREP2, ARHGDIA, AF277315.13, UBE2SP1, NCKAP5, RP11-554D14.4, RP4-583P15.15,
PSMD3, LIN28AP2, SSBP4, CSPG5, RPS26P2, RPL6, NCALD, RP1-203C2.2, OR8Q1P, RAC1, H2AX, APP, RP11-5P18.3, NKX3-2, OR5H4P, RP13-643D4.1, GOLGA2P7, IDH2, AC011155.1, BOP1, RP5-1024G6.9, RP11-433A19.2, RP11-813N20.2, MEF2B, SAPCD2,
TMEM191B, ST18, KAT7, LAMC3, EEF1A2, NKX2-2, SOX14, TEF, OR10AC1, SEMA3G, SCARB1, POU5F1, EIF4A3, TPBGL, ATP2A2, LYL1, GADD45GIP1, DISP3, IRX3, IRX5, RAC3, COL8A1, PPP4R4, GPC4, S100B,
GPM6A, MARCO, APOC1, KHSRP, NME2, PACSIN3, CDK1, TCEA3, HSD11B2, COL2A1, MTA1, OXCT2, TPRN, LPAR4, LSM14B, KIF1A, DLX1, IER3, SMIM10L2A, EMILIN3, GALK1, OGDHL, ANK3, ALPK3, CFAP47,
HNRNPCL3, HCN2, GPC3, RP11-290O12.1, SAMSN1, UBA52, SERPINF2, WDR5, GBE1, HOXC13, ANKRD2, BAIAP2, UBE2S, RPLP2, CRTAP, GPRC5B, RP11-876N24.1, CEBPD, CTD-2576F9.1, AP3D1, RHOV, LRRC59, CAMSAP3, RPL35, NELFB,
SPINK6, RPS21, RP6-60B16.1, C1QL4, RP11-420H19.3, SPR, COX5A, RP11-804M7.2, PPM1K, RNF126P1, SNRPFP1, SLC25A10, AC016717.1, XAGE1B, RP11-805F19.4, CCR6, RPS24, CTD-2530H12.5, WNT6, RBMX2P2, SLC26A10P, PTBP1, SLC25A1P1, CPLANE2, C1QA,
EIF3B, AC004556.1, HRAS, ATRX, RPL4, UPF1, HEPACAM, RP11-283C24.2, AC010646.3, RPL3P4, ABCD1, RPL39P5, MUSK, PLTP, FCGR1A, PALM3, AC079767.3, GBX1, GLI3, GPAT2, TRBV5-3, SOX21, GALNTL6, CATSPERZ, EIF4A1P1,
DPP7, CYC1, HSPB1, NAP1L1P1, RP11-178C3.8, SRSF9, MZT2B, SH2D5, SRD5A3, CHCHD2, HMGN1, LPCAT1, FAM222A, EGFL7, HOXC11, RPS29, CEP131, RP11-573D15.1, NCOR2, RPL28, HSPE1P3, CTD-3074O7.11, CTD-2410N18.5, CTD-2313D3.1, CDKN2C
